# H-7, Dihydrochloride

Organism: Homo sapiens
Source: DSigDB
Evidence: kinase inhibitor profiling, MRC panel

Targets (2):
- PKN2 (protein kinase N2): 7.0% of control activity at 10.00uM
- ROCK2 (Rho associated coiled-coil containing protein kinase 2): 15.0% of control activity at 10.00uM
